microRNA set: CCUGCCU
Species: Homo sapiens
Database: miEAA, miRBase Seed family mature

microRNAs (1):
hsa-miR-6747-3p
